Organism: Homo sapiens
Source: Probes & Drugs

Targets (17):
- CA: biochemical pActivity 6.12; cellular pActivity 6.12
- CA1 (carbonic anhydrase 1): biochemical pActivity 6.79
- CA12 (carbonic anhydrase 12): biochemical pActivity 6.66
- CA14 (carbonic anhydrase 14): biochemical pActivity 5.42
- CA15: biochemical pActivity 5.34
- CA2 (carbonic anhydrase 2): biochemical pActivity 7.1
- CA4 (carbonic anhydrase 4): biochemical pActivity 6.25
- CA5A (carbonic anhydrase 5A): biochemical pActivity 5.03
- CA5B (carbonic anhydrase 5B): biochemical pActivity 5.13
- CA6 (carbonic anhydrase 6): biochemical pActivity 5.17
- CA7 (carbonic anhydrase 7): biochemical pActivity 7.22
- CA9 (carbonic anhydrase 9): biochemical pActivity 7.68
- CAN2: biochemical pActivity 6.21
- CYNT: biochemical pActivity 6.06
- MTCA1: biochemical pActivity 5.02
- MTCA2: biochemical pActivity 4.42
- NCE103: biochemical pActivity 6.42

Compound: PD181862
